GO term: protein insertion into ER membrane by stop-transfer membrane-anchor sequence
Species: Saccharomyces cerevisiae S288C
Database: Gene Ontology annotations
Description: A process of protein insertion into the endoplasmic reticulum (ER) membrane in which stop-transfer membrane-anchor sequences become an ER membrane spanning helix.
Identifier: GO:0045050
Synonyms: protein insertion into endoplasmic reticulum membrane by stop-transfer membrane-anchor sequence; protein insertion into ER membrane, stop-transfer membrane-anchor sequence mediated; protein-endoplasmic reticulum insertion by stop-transfer membrane-anchor sequence; protein-ER insertion by stop-transfer membrane-anchor sequence; stop-transfer membrane-anchor sequence mediated protein insertion into ER membrane
Parent terms: is a protein insertion into ER membrane
Aspect: biological process
Evidence codes: IBA biological aspect of ancestor; IDA direct assay; IMP mutant phenotype

Genes annotated directly (7):
- EMC1 (Emc1p): involved in, IMP PMID:29809151; IBA
- EMC10 (Emc10p): involved in, IMP PMID:29809151
- EMC2 (Emc2p): involved in, IMP PMID:29809151
- EMC3 (ER membrane complex subunit EMC3): involved in, IMP PMID:29809151
- EMC4 (chaperone EMC4): involved in, IMP PMID:29809151
- EMC5 (Emc5p): involved in, IDA PMID:29809151; IBA
- EMC6 (Emc6p): involved in, IMP PMID:29809151
